GO term: regulation of brood size
Species: Caenorhabditis elegans
Database: Gene Ontology annotations
Description: Any process that modulates brood size. Brood size is the number of progeny that survive embryogenesis and are cared for at one time.
Identifier: GO:0060378
Parent terms: is a multi-multicellular organism process; is a multicellular organismal reproductive process; is a biological regulation
Aspect: biological process
Evidence codes: IMP mutant phenotype

Genes annotated directly (4):
- vps-53 (Vacuolar protein sorting-associated protein 53 homolog): involved in, IMP PMID:21613545
- sod-1 (Superoxide dismutase): involved in, IMP PMID:18073424
- asfl-1 (putative histone chaperone asf-1-like protein): involved in, IMP PMID:19233156
- pept-1 (Peptide transporter family 1): involved in, IMP PMID:30560135
